# neural tube formation

Organism: Rattus norvegicus
Source: Gene Ontology annotations
Aspect: biological process
Evidence codes: IEA electronic annotation; IMP mutant phenotype; ISO sequence orthology

The formation of a tube from the flat layer of ectodermal cells known as the neural plate. This will give rise to the central nervous system.

Genes annotated directly (4):
- Ptch1 (patched 1): involved in, ISO
- Shh (sonic hedgehog signaling molecule): involved in, IMP PMID:8124714
- Stk3 (serine/threonine kinase 3): acts upstream of or within, ISO | involved in, IEA
- Stk4 (serine/threonine kinase 4): acts upstream of or within, ISO | involved in, IEA

Genes annotated directly: acts upstream of or within, ISO (12):
- Brpf1 (bromodomain and PHD finger containing, 1)
- Casp8 (caspase 8)
- Cited2 (Cbp/p300 interacting transactivator with ED-rich tail 2)
- Coq7 (coenzyme Q7, hydroxylase)
- Ift172 (intraflagellar transport 172)
- Ift52 (intraflagellar transport 52)
- Ipmk (inositol polyphosphate multikinase)
- Map3k7 (mitogen activated protein kinase kinase kinase 7)
- Mib1 (MIB E3 ubiquitin protein ligase 1)
- Nup50 (nucleoporin 50)
- Tctn1 (tectonic family member 1)
- Tulp3 (TUB like protein 3)

Further genes annotated to more specific terms (112):
Tsc1, Alx1, Hif1a, Rgma, Lrp2, Vasp, Zic5, Rab23, Wdr83, Deaf1, Wnt5a, Gdf7, Tsc2, Lhx2, Shroom3, Grhl2, Bcl10, Rock2, Tgfb2, Lmo4, Pax2, Fzd3, Abl1, Tbxt, Vangl2,
Mks1, Sdc4, Pax3, Kdm2a, Cthrc1, Arhgap35, Mthfd1, Twist1, Bmp7, Bbs4, Cecr2, Prickle1, Kdm6a, Mthfr, Sall4, Tfap2a, Kat2a, Tgif1, Trim71, Tgfb1, Casp3, Zeb2, Pfn1, Cdk20, Luzp1,
Cfl1, Hectd1, Bmp4, Abl2, Kif20b, Cobl, Specc1l, Stil, Scrib, Tmed2, Plxnb2, Kdm2b, Ift122, Apaf1, Sema4c, Glmn, St14, Ift57, Ift38, Mthfd1-ps1, Med12, Prkacb, Sufu, Celsr1, Rara,
Fuz, Rarg, Rala, Lias, Prkaca, Nog, Sfrp1, Bmp5, Rps7, Enah, Ptk7, Brd2, Folr1, Mthfd1l, Lrp6, Zic2, Grhl3, Dlc1, Phactr4, Fzd6, Opa1, Ski, Arid1a, Tead2, Nodal,
Spint2, Traf6, Adm, Spint1, Sall1, Cc2d2a, Nckap1, Sfrp2, Setd2, Ovol2, Gatad2a, Dvl2

Identifier: GO:0001841
Synonyms: neural tube morphogenesis; neurulation
Parent terms: is a embryonic epithelial tube formation; part of neural tube development
Child terms with annotated genes: primary neural tube formation (115); roof plate formation (1)
